Organism: Homo sapiens
Source: Gene Ontology annotations
Aspect: biological process
Evidence codes: IEA electronic annotation; ISS sequence or structural similarity

Genes annotated directly (2):
- TFAP2B (transcription factor AP-2 beta): involved in, ISS; IEA
- NOTCH1 (notch receptor 1): involved in, IEA

Further genes annotated to more specific terms (9):
- AQP2 (aquaporin 2)
- CALB1 (calbindin 1)
- DACT2 (dishevelled binding antagonist of beta catenin 2)
- PAX2 (paired box 2)
- PAX8 (paired box 8)
- PKD1 (polycystin 1, transient receptor potential channel interacting)
- PTCH1 (patched 1)
- SHH (sonic hedgehog signaling molecule)
- WNT7B (Wnt family member 7B)

GO term: collecting duct development
The process whose specific outcome is the progression of a collecting duct over time, from its formation to the mature structure. The collecting duct responds to vasopressin and aldosterone to regulate water, electrolyte and acid-base balance. It is the final common path through which urine flows before entering the ureter and then emptying into the bladder.
Identifier: GO:0072044
Parent terms: is a tube development; is a animal gross anatomical part developmental process; part of kidney development
Child terms with annotated genes: outer medullary collecting duct development (1); inner medullary collecting duct development (2); metanephric collecting duct development (8)
